Relations of Homo sapiens PLA2G1B in curated interaction databases, through Pathway Commons

PLA2G1B interacts with BGN (HPRD) [PMID 9848887]; CSF3R (HPRD) [PMID 14557262]; HSP90AB4P (BioGRID) [PMID 33961781]; HTT (IntAct) [PMID 32814053]; KLHL22 (BioGRID) [PMID 33961781]; PLA2G2A (BioGRID/HPRD) [PMID 7721806]; PLAA (HPRD) [PMID 2052621]; PRKN (BioGRID) [PMID 32929329]; SOCS2 (IntAct/BioGRID) [PMID 21988832]; UBR3 (BioGRID) [PMID 33961781].